membrane protein ectodomain proteolysis
Homo sapiens, Gene Ontology annotations

The proteolytic cleavage of transmembrane proteins and release of their ectodomain (extracellular domain).

Identifier: GO:0006509
Synonyms: ectodomain cleavage
Parent terms: is a membrane protein proteolysis
Child terms with annotated genes: constitutive protein ectodomain proteolysis (1)
Aspect: biological process
Evidence codes: IBA biological aspect of ancestor; IDA direct assay; IEA electronic annotation; IMP mutant phenotype; ISS sequence or structural similarity; TAS traceable author statement

Genes annotated directly (20):
- DAG1 (dystroglycan 1): involved in, IDA PMID:19946898
- ADAM19 (ADAM metallopeptidase domain 19): involved in, IBA
- APH1A (aph-1A gamma-secretase subunit): involved in, IDA PMID:15274632
- PRTN3 (proteinase 3): involved in, IMP (has input F2RL1) PMID:23202369
- MYH9 (myosin heavy chain 9): involved in, IDA PMID:16186248
- PRKCQ (protein kinase C theta): involved in, ISS; IEA
- NCSTN (nicastrin): involved in, IDA PMID:15274632
- SPPL2B (signal peptide peptidase like 2B): involved in, IDA PMID:16829951; IDA PMID:17965014
- ADAM17 (ADAM metallopeptidase domain 17): involved in, IMP PMID:12743035; IDA (has input KIT) PMID:14625290; IDA (has input GP5; occurs in platelet) PMID:15691827; IMP (has input IL6R) PMID:16034137; 14 more
- SPPL2A (signal peptide peptidase like 2A): involved in, IDA PMID:16829951; IDA PMID:17965014
- BACE1 (beta-secretase 1): involved in, TAS PMID:12354787; IDA (has input APP) PMID:18353773; IBA; IEA
- ERAP1 (endoplasmic reticulum aminopeptidase 1): involved in, IDA PMID:12748171
- BACE2 (beta-secretase 2): involved in, IDA PMID:10591213; IMP PMID:21907142; IBA; IEA
- PSEN2 (presenilin 2): involved in, IDA PMID:15274632; IBA; IEA
- PSEN1 (presenilin 1): involved in, IDA PMID:15274632; IBA; IEA
- PSENEN (presenilin enhancer, gamma-secretase subunit): involved in, IDA PMID:15274632
- RBMX (RNA binding motif protein X-linked): involved in, IDA PMID:18445477
- ADAM10 (ADAM metallopeptidase domain 10): acts upstream of or within, IDA PMID:18355449 | involved in, IDA PMID:12714508; IDA PMID:17557115; IMP PMID:17965014; IDA (has input TNF; part of positive regulation of tumor necrosis factor-mediated signaling pathway) PMID:18355445; 14 more
- MMP7 (matrix metallopeptidase 7): acts upstream of or within, IMP PMID:23437250
- ADAM9 (ADAM metallopeptidase domain 9): acts upstream of or within, IMP (has output HBEGF) PMID:23437250 | involved in, IDA (has input APP) PMID:12054541; IMP PMID:22480688; IDA (has input KITLG; has input APP; has input TNFRSF1B; has input TNF) PMID:9920899; IBA

Shown not to apply (3):
- HM13 (histocompatibility minor 13): involved in, IMP PMID:17965014
- SPPL2C (signal peptide peptidase like 2C): involved in, IMP PMID:17965014
- SPPL3 (signal peptide peptidase like 3): involved in, IMP PMID:16829952; IMP PMID:17965014
